# STAT5A (signal transducer and activator of transcription 5A)

Organism: Homo sapiens
Source: ChEA3 tissue library, liver
Content: genes co-expressed with the factor in samples of this tissue

Co-expressed genes (300):
ADCY7, PTPN7, CERKL, CHST11, DOCK2, BLM, ITGA4, NCKAP1L, SPN, LMO2, STAP1, SMC2, ARHGEF6, NRROS, HPGDS, KIF15, RBBP8P1, ST8SIA6, MLC1, POLQ, RBL1, CENPF, LAPTM5, SLC7A5P1, KNTC1,
ATP6V0A2, RP11-673E1.3, IKZF1, CSF2RB, KIT, GAB3, INPP5D, TAF4B, MIS18BP1, BRCA2, CNTRL, DOCK8, SAMSN1, FAM78A, DTL, KIF18A, CELF2, VAV1, TESPA1, KIF11, WDHD1, ZGRF1, PLK4, H2AC10P, MCM10,
EXO1, PIM2, EZH2, CPAP, ARHGAP15, JARID2, ORC1, SMC4, KCNH2, STAT5B, OR2L9P, CYTL1, ZNF207, LDB1, KIF14, H1-3, CCP110, RAG2, PHF6, ATP8B4, TFRC, TGS1, TOP2B, FBXO5, TICRR,
TFDP2, H1-4, RCSD1, RP11-293A21.2, CEP295, ASPM, CFAP77, MPHOSPH9, C11orf21, BRCA1, USP15, PRSS57, RHAG, USP24, LXN, TRA2B, FANCI, CENPE, MCM7, MYB, H1-2, LMNB1, ANKRD27, ARHGAP11A, SHLD2P2,
HLTF, SLC25A37, FUBP1, GAD1, SPTA1, RNF144A, BMP2K, HEATR1, HMMR, WDR76, CRYBA4, GNA15, CHEK1, FANCB, KIF24, POLA1, KCNQ5, CIP2A, AGTPBP1, DCLRE1B, LBR, FANCD2, ANK1, ATP11B, KNL1,
DHX9, ASIC4, NCAPG, MKI67, NTRK1, TTF2, RP11-575G13.2, LARS1, UBAC1, SIGLEC6, TMPO, GPR174, EPX, KIF20B, MRE11, INTS6L, RP11-243J16.8, NBAS, NDC80, ELMO1, KBTBD8, CKAP2, PPP1R12A, DEK, GRK6,
H2BC14, RP11-381E24.1, IL9R, CEP128, NUSAP1, EPB41, RP11-107K17.2, ICAM4, H1-5, H2BC27P, SPTB, DPRXP1, HMGB2, ZNF8-ERVK3-1, QTRT1P1, ERFE, CENPC, CDC7, PRG2, PRIM1, VRK1, ESCO2, DPY19L2P1, NPAT, SEPTIN14P12,
RP13-228J13.6, ADD2, STK10, SLC25A21, NCAPH, HNRNPA1, HASPIN, RIF1, GYPC, WSCD2, AUNIP, HELLS, CDC25A, BRIP1, RP11-381E24.4, ADGRE2, RFWD3, HK1, H2AC18, BUB1B, OR2X1P, POLA2, PRKCB, SOFU1, TAL1,
AC002543.2, GBGT1, RP11-165N19.2, SMCHD1, FAM53B, DBF4, MCM4, TOP2A, PPIP5K2, RP11-20B24.3, RP11-549L6.2, CDCA2, FLT3, VWA5A, HBG2, RSL24D1P8, MFHAS1, SYCP2L, CSNK1G2P1, PDE7A, SINHCAFP1, DHFRP1, XK, RPS3AP3, RAD51AP1,
RP11-506H20.2, HMGB3P27, STIL, SNX18P7, TEC, CPA3, RFESD, MCM2, CENPU, TOPBP1, AC004381.6, DNAJC6, STRBP, MMS22L, S1PR4, TPR, SACK1A, DPY19L2, TAFA2, NUP107, MCTP2, AC013474.4, PRG3, KIF23, MCM5,
SP4, RACGAP1, SRSF3, ERCC6L, RAB39B, AC005477.1, OR2AT4, ARHGAP19, PTPN6, OR2D2, H3C4, FANCM, GFI1, ITM2BP1, EPS15, TTK, HJURP, BUB1, SMC3, HIPK1, H2BC12, TRIM59, GPR141, ZNF850, GAPVD1,
CCDC144CP, MAPKAPK3, SASS6, MSH2, CPOX, ERI1, KATNBL1P3, DNMT1, RP11-474L11.5, CCNA2, ANAPC1, PRKCQ, RPS6KA1, DLGAP5, MAS1LP1, TPX2, BORA, H2AC9P, MARK3, LIN9, U2SURP, RP4-814D15.1, GCSAML, OR2L8, CTB-78O21.1
